Gene list: med15
Organism: Homo sapiens
Source: Harmonizome dataset GeneRIF Biological Term Annotations
Set type: biological term
Association: gene-biological term associations from literature-supported statements describing functions of genes
Measurement: association by literature curation
mediator complex subunit 15. The protein encoded by this gene is a subunit of the multiprotein complexes PC2 and ARC/DRIP and may function as a transcriptional coactivator in RNA polymerase II transcription. This gene contains stretches of trinucleotide repeats and is located in the chromosome 22 region which is deleted in DiGeorge syndrome. Alternative splicing results in multiple transcript variants. [provided by RefSeq, Jun 2014] (NCBI Entrez Gene Database, 51586)

Genes (3):
ATXN1, MED15, PUM1
